Organism: Homo sapiens
Source: Harmonizome dataset dbGAP Gene-Trait Associations
Set type: trait
Association: gene-trait associations curated from genetic association studies
Measurement: genetic association by data aggregation from genome-wide association and other genetic association studies

Genes (61):
- LPL (lipoprotein lipase)
- CETP (cholesteryl ester transfer protein)
- LIPC (lipase C, hepatic type)
- FADS1 (fatty acid desaturase 1)
- ZPR1 (ZPR1 zinc finger)
- GALNT2 (polypeptide N-acetylgalactosaminyltransferase 2)
- TTC39B (tetratricopeptide repeat domain 39B)
- CTCF (CCCTC-binding factor)
- DPEP3 (dipeptidase 3)
- NR1H3 (nuclear receptor subfamily 1 group H member 3)
- PRMT7 (protein arginine methyltransferase 7)
- NUTF2 (nuclear transport factor 2)
- ACP2 (acid phosphatase 2, lysosomal)
- C16orf86 (chromosome 16 open reading frame 86)
- ENKD1 (enkurin domain containing 1)
- FHOD1 (formin homology 2 domain containing 1)
- TMEM208 (transmembrane protein 208)
- FBXL9P (F-box and leucine rich repeat protein 9, pseudogene)
- ELMO3 (engulfment and cell motility 3)
- E2F4 (E2F transcription factor 4)
- EXOC3L1 (exocyst complex component 3 like 1)
- NOL3 (nucleolar protein 3)
- PLA2G15 (phospholipase A2 group XV)
- GFOD2 (Gfo/Idh/MocA-like oxidoreductase domain containing 2)
- DPEP2 (dipeptidase 2)
- NFATC3 (nuclear factor of activated T cells 3)
- ABCA1 (ATP binding cassette subfamily A member 1)
- HNF4A (hepatocyte nuclear factor 4 alpha)
- PTPRJ (protein tyrosine phosphatase receptor type J)
- MYO1H (myosin IH)
- APOB (apolipoprotein B)
- VPS4A (vacuolar protein sorting 4 homolog A)
- HAS3 (hyaluronan synthase 3)
- MADD (MAP kinase activating death domain)
- PLEKHG4 (pleckstrin homology and RhoGEF domain containing G4)
- TMPRSS2 (transmembrane serine protease 2)
- PCDH15 (protocadherin related 15)
- METTL16 (methyltransferase 16, RNA N6-adenosine)
- DDB2 (damage specific DNA binding protein 2)
- OR4C5 (olfactory receptor family 4 subfamily C member 5)
- PABPC4 (poly(A) binding protein cytoplasmic 4)
- KCTD19 (potassium channel tetramerization domain containing 19)
- PLTP (phospholipid transfer protein)
- SLC9A5 (solute carrier family 9 member A5)
- LRRC36 (leucine rich repeat containing 36)
- SMPD3 (sphingomyelin phosphodiesterase 3)
- CMYA5 (cardiomyopathy associated 5)
- DPP10 (dipeptidyl peptidase like 10)
- SNTB2 (syntrophin beta 2)
- RYR2 (ryanodine receptor 2)
- CTNNA2 (catenin alpha 2)
- RETREG1 (reticulophagy regulator 1)
- LEUTX (leucine twenty homeobox)
- DIAPH3 (diaphanous related formin 3)
- MACF1 (microtubule actin crosslinking factor 1)
- DNTTIP1 (deoxynucleotidyltransferase terminal interacting protein 1)
- PSMD1 (proteasome 26S subunit, non-ATPase 1)
- CCSER1 (coiled-coil serine rich protein 1)
- RAPSN (receptor associated protein of the synapse)
- COL27A1 (collagen type XXVII alpha 1 chain)
- DNAJC3 (DnaJ heat shock protein family (Hsp40) member C3)

Gene list: Lipoproteins, HDL
disease cluster belonging to disease group metabolic (Genetic Association Database)
